Organism: Homo sapiens
Source: ChEA3 tissue library, circulatory
Content: genes co-expressed with the factor in samples of this tissue

Co-expressed genes (300):
ZC3H6, JMY, TFDP2, GPRASP1, GTF2IRD2, TARS3, TRPM7, PIK3R1, AKAP19, HEATR4, ASH1L, KAT6B, DBT, HIF3A, MEF2A, MTURN, RNPC3, PLEKHM3, ZNF91, ZNF33A, GABPB2, BRD10, PLIN5, CBLB, PBX1,
KANSL1L, ZNF844, CTB-50L17.14, ALDH6A1, CCDC144BP, PARGP1, NDRG2, PRELP, PPARGC1B, KLHL24, DRC8, MARK3, ARSG, CLK4, GPR17, PLEKHA5, SCAPER, ATG14, RABGAP1L, PTGR2, ZNF483, ACOT11, CH17-472G23.4, RP11-648L3.1, ITGA9,
PDZD2, GNG7, CCDC141, ARHGAP10, NFX1, CACNB2, ZNF615, MXI1, ADHFE1, CREBRF, ZNF528, PARP6, CEP95, EPHX2, TMEM116, ZNF283, ZNF793, MTO1, ZNF875, FAXDC2, TSPOAP1, C8orf34, PER3, CCSER2, ST8SIA5,
TCP11L2, RPL3L, ZNF181, MUC20, ZNF606, SSBP2, ADCY5, KLF15, ART3, SYNE1, ADSS1, ARHGAP26, TCEA3, CCDC180, SLC2A4, TACC2, EZH1, WI2-1896O14.1, TMOD1, PER1, TUT4, SORBS1, NKAPP1, PAIP2B, C12orf76,
RPL21P47, GATAD1, MED13L, ZNF776, ZNF554, PPP2R5C, ASAH1, PFKFB2, NCOA1, RBM20, TXLNB, MLYCD, ZNF141, PPM1L, ZNF546, ZNF791, ZNF429, ZNF44, KIAA1614, SECISBP2, UBR3, PRDM5, PIP5K1B, OMA1, SCAF8,
RP11-203L2.3, DSCAML1, SOS1, TPO, C2orf92, LRRC2, SLC19A2, SLC2A11, AKAP13, CARF, TDRD3, ZNF254, PRSS50, PNPLA7, MAGI2, COQ8A, C14orf180, RORC, MYH14, SATB1, ABCA5, ZNF506, MITF, AS3MT, HRC,
ZNF548, PTP4A3, RP11-96A1.4, OBSCN, DMD, DYRK1A, SPTB, B4GALNT3, SLC25A27, FBXO40, SNX29P2, TNNT2, LAMA2, L3MBTL4, MYOM2, CPT1B, PDE4DIP, RALGAPA1, CCDC30, SLC8A1, ZNF471, ZNF224, MYOZ2, RP11-1110J8.1, RP4-597J3.1,
CLGN, AC024560.3, CAPN7, CRY2, SIRT5, RP11-93H12.3, CKMT2, RETREG1, TUBE1, SMIM8, LARGE1, ZNF160, MTUS2, ZNF347, ZFP14, ZNF667, DYNC2I1, SLC2A3P2, CCDC7, CDIN1, ZNF529, AC004076.7, HIPK3, TNRC6C, ZNF383,
CBX7, RP1-206D15.5, HFM1, IRS2, ZNF652, GALR1, CPEB4, ADPRHL1, DPY19L2, TBX20, RP11-33B1.1, MYOM1, ENOSF1, MECP2, LETMD1, CNOT4, RP11-812D23.1, CAMK2A, SPHKAP, ZNF638, C10orf71, STOX2, NHLRC2, WNK2, MPPED2,
TRIM52, TNNI3K, SLC25A4, ATCAY, TTBK2, SPEF2, TATDN2P1, PCF11, CDKL5, AF121897.4, DPH6, AKAP9, PPM1A, EPM2AIP1, AVIL, RP11-30P21.2, UNC45B, KIF27, ZNF829, PARM1, INO80D, FBXO25, KCNT2, NCOA2, ZNF577,
KIAA0825, PKP2, PRDM7, ZNF808, TNNI3, RSPH3, STK33, MYO15B, CKM, BCLAF3, USP54, TCAP, FABP3, LRRN1, MROH5, TET1, GULOP, ANK2, ABCA9, RBM24, THAP6, PGM5, ELF2, NRDE2, AL356053.1,
CCDC146, AK9, ZNF568, DHRS7C, GFRA1, BEST1, TRIM4, VXN, KCNH2, CEP112, TNNC1, ADAMTS5, UBE2V1P7, CYP2J2, ZNF555, QTMAN, PRSS45P, NR4A3, DNAJC27, TTC17, ABAT, GPX3, RPL7P3, MYH7B, FBXL4

Transcription factor: GTF2IRD2B (GTF2I repeat domain containing 2B)
